GO term: positive regulation of tongue muscle cell differentiation
Species: Macaca mulatta
Database: Gene Ontology annotations
Description: Any process that activates or increases the frequency, rate or extent of tongue muscle cell differentiation.
Identifier: GO:2001037
Parent terms: is a positive regulation of skeletal muscle fiber differentiation; is a regulation of tongue muscle cell differentiation
Regulates: positively regulates tongue muscle cell differentiation
Aspect: biological process
Evidence codes: IEA electronic annotation

Genes annotated directly (1):
- CYP26B1 (cytochrome P450 family 26 subfamily B member 1): involved in, IEA
